Transcription factor: PBX4 (PBX homeobox 4) (part 2 of 2)
Species: Homo sapiens
Database: TFLink, small- and large-scale evidence

Targets, continued:
MSANTD2, MSANTD3, MSH5, MSL1, MSL2, MSL3, MSMP, MSN, MST1R, MT1F, MTA3, MTARC1, MTARC2, MTCL1, MTF2, MTFR1, MTFR1L, MTHFD1, MTHFD2, MTHFD2L, MTIF3, MTM1, MTMR12, MTMR14, MTMR2,
MTMR3, MTMR4, MTMR8, MTNAP1, MTOR, MTRFR, MTSS1, MTURN, MTUS1, MUC13, MUC22, MUC7, MVB12B, MX1, MX2, MXD4, MXRA7, MYADM, MYB, MYBBP1A, MYCBP2, MYDGF, MYEOV, MYH10, MYH14,
MYH9, MYL11, MYL2, MYO10, MYO15B, MYO18A, MYO18B, MYO19, MYO1B, MYO1D, MYO5B, MYO7B, MYOM1, MYOM3, MYORG, MYPN, MYZAP, MZF1, N4BP1, NAA30, NAALADL2, NAB2, NACA, NADK2, NAE1,
NAIF1, NALCN, NANS, NAP1L2, NAPA, NAPEPLD, NAPG, NARS2, NAT9, NAV2, NAV3, NAXD, NBAS, NBEA, NBL1, NBN, NBPF3, NCALD, NCBP1, NCEH1, NCK1, NCK2, NCKAP1, NCOA2, NCOA3,
NCOR1, NCOR2, NDFIP2, NDRG1, NDRG4, NDST1, NDST2, NDST3, NDUFA11, NDUFAF5, NDUFAF6, NDUFAF8, NDUFB4, NDUFB9, NDUFC1, NDUFV2, NDUFV3, NEB, NECAB2, NECAB3, NECAP2, NECTIN3, NEDD4, NEDD4L, NEK10,
NEK11, NEK6, NEK7, NEK8, NEK9, NELFCD, NELFE, NEMF, NEMP1, NET1, NETO1, NEURL1, NEURL3, NF1, NFATC2, NFATC2IP, NFE2L1, NFE2L2, NFIB, NFKBIA, NFKBIB, NFKBID, NFKBIL1, NFKBIZ, NFYC,
NGDN, NGEF, NGLY1, NHLH2, NHLRC1, NIBAN1, NIBAN2, NID2, NIF3L1, NIN, NINJ2, NIPAL3, NIPSNAP2, NISCH, NKAIN1, NKAIN4, NKIRAS1, NKTR, NLGN1, NLK, NLRP1, NLRP10, NLRP2, NLRP3, NLRX1,
NMD3, NMI, NMNAT2, NMRAL1, NMT1, NNMT, NOD1, NONO, NOP10, NOP9, NOS1, NOSIP, NOSTRIN, NOTCH1, NOVA1, NOX5, NPC2, NPHP4, NPLOC4, NPNT, NPTN, NPTX1, NPTX2, NR1D1, NR1H2,
NR2C2, NR2E3, NR2F2, NR3C1, NR3C2, NR4A2, NR5A2, NRAS, NRBF2, NRBP1, NRDC, NREP, NRL, NRM, NRP1, NRP2, NRXN3, NSF, NSMAF, NSMCE1, NSMCE2, NSMCE3, NSUN3, NT5C3A, NT5DC1,
NT5DC3, NTHL1, NTNG1, NTRK1, NUBPL, NUCB1, NUCB2, NUDCD3, NUDT1, NUDT3, NUFIP2, NUMA1, NUMB, NUP107, NUP153, NUP188, NUP205, NUP35, NUP42, NUP62, NUP88, NUP98, NUPR1, NUSAP1, NUTM1,
NVL, NXN, NXPE3, NXT1, OARD1, OAS1, OAS2, OAS3, OAZ2, OCC1, OCIAD1, ODAD4, ODAPH, OFCC1, OGFOD2, OGFOD3, OGFRL1, OGG1, OGT, OLAH, OLFML2B, OLFML3, OLR1, OMG, OPA1,
OPN5, OR13G1, OR2A5, OR2I1, OR5P3, OR6S1, OR8D1, ORC2, ORC6, ORMDL1, OS9, OSBP, OSBPL10, OSBPL1A, OSBPL2, OSBPL3, OSBPL6, OSBPL7, OSBPL8, OSBPL9, OSER1, OSGIN2, OTUB1, OTUB2, OTUD4,
OTULINL, OTX1, OVGP1, OVOL1, OVOL2, OXCT1, OXLD1, OXR1, OXSM, OXSR1, OXT, P2RX7, P2RY6, P3H1, P3H2, P4HA2, P4HA3, PAAT, PABPC1, PABPC1L, PABPC4L, PABPN1, PACRG, PACS1, PACSIN1,
PACSIN2, PADI1, PADI2, PAFAH1B2, PAG1, PAIP1, PAIP2B, PAK1, PAK6, PALLD, PALMD, PALS1, PALS2, PAM, PAM16, PANK1, PANK2, PANK3, PAPLN, PARD3, PARL, PARN, PARP1, PARP12, PARP14,
PARP15, PARP2, PARP3, PARP4, PARVB, PATL2, PAX6, PAX9, PBRM1, PBX1, PBX3, PC, PCBD1, PCBP3, PCBP4, PCDH1, PCDH15, PCDHA13, PCDHA8, PCDHGA5, PCDHGC5, PCF11, PCGF1, PCGF6, PCID2,
PCIF1, PCK1, PCLAF, PCLO, PCM1, PCNX1, PCNX2, PCNX3, PCYT1A, PDCD1, PDCD1LG2, PDCD4, PDCD6, PDCL, PDE11A, PDE1A, PDE4B, PDE4DIP, PDE6D, PDE7A, PDE7B, PDE9A, PDF, PDGFA, PDGFC,
PDHX, PDIA6, PDK2, PDK3, PDLIM1, PDLIM2, PDLIM3, PDLIM4, PDLIM5, PDP1, PDP2, PDSS2, PDXDC1, PDXK, PDXP, PDZD2, PDZD7, PDZD9, PDZK1IP1, PEAK1, PECAM1, PEF1, PER3, PERM1, PES1,
PET100, PEX11B, PEX19, PEX2, PFDN1, PFKFB1, PFKFB2, PFKFB4, PFKM, PFKP, PGAM1, PGAP2, PGAP4, PGAP6, PGBD3, PGBD4, PGD, PGK1, PGPEP1, PGS1, PHACTR1, PHACTR3, PHACTR4, PHAF1, PHB2,
PHC1, PHC3, PHF12, PHF14, PHF20L1, PHKA1, PHKG1, PHLDA3, PHLDB1, PHLDB2, PHTF2, PHYHD1, PHYHIP, PI3, PI4K2A, PIBF1, PICALM, PIERCE2, PIGC, PIGF, PIGL, PIGM, PIGT, PIGU, PIGW,
PIH1D1, PIK3C2A, PIK3C2G, PIK3C3, PIK3CA, PIK3R4, PIM1, PIP4P2, PIP5K1B, PIP5K1C, PISD, PITPNC1, PITPNM2, PIWIL2, PJA1, PJA2, PKD1L2, PKIA, PKIB, PKIG, PKM, PKNOX1, PKNOX2, PKP1, PKP2,
PKP4, PLA2G4B, PLA2G4C, PLA2G4D, PLA2G4F, PLA2G6, PLAC1, PLAC8, PLAC9, PLAG1, PLAT, PLAU, PLAUR, PLBD1, PLCB1, PLCB2, PLCB4, PLCD4, PLCE1, PLCG1, PLCG2, PLCH1, PLCL1, PLCXD1, PLCZ1,
PLD1, PLEC, PLEKHA1, PLEKHA5, PLEKHA7, PLEKHB1, PLEKHF1, PLEKHF2, PLEKHG1, PLEKHG3, PLEKHG4, PLEKHG4B, PLEKHG5, PLEKHG6, PLEKHH1, PLEKHH2, PLEKHM1, PLEKHO1, PLG, PLIN2, PLIN3, PLK1, PLPP3, PLS1, PLS3,
PLSCR1, PLSCR5, PLXNA4, PLXNB2, PLXNC1, PMCH, PMEL, PMF1, PMFBP1, PMPCB, PMS1, PMS2, PNISR, PNKD, PNMA1, PNP, PNPLA7, PNPLA8, PNPO, POC1A, POC1B, POC1B-GALNT4, PODXL, POFUT3, POFUT4,
POGK, POGZ, POLE, POLG, POLH, POLK, POLN, POLQ, POLR1E, POLR1F, POLR2A, POLR2B, POLR2G, POLR2M, POLR3A, POLR3H, POMT2, PON2, POP1, POP5, POPDC2, POPDC3, POU2F1, POU2F3, PPA1,
PPA2, PPARA, PPARD, PPARG, PPARGC1A, PPBP, PPCDC, PPEF1, PPFIA1, PPFIA4, PPFIBP1, PPFIBP2, PPHLN1, PPIA, PPIF, PPIL3, PPIP5K2, PPM1A, PPM1B, PPM1D, PPM1H, PPM1K, PPM1L, PPME1, PPP1CC,
PPP1R12A, PPP1R12B, PPP1R14C, PPP1R15A, PPP1R15B, PPP1R1C, PPP1R35, PPP1R3D, PPP1R42, PPP1R9B, PPP2CA, PPP2R1A, PPP2R1B, PPP2R2C, PPP2R3C, PPP2R5A, PPP2R5B, PPP2R5E, PPP3CA, PPP3CB, PPP4R1, PPP4R3A, PPP4R3B, PPP6R1, PRAG1,
PRCC, PRCD, PRCP, PRDM1, PRDM10, PRDM11, PRDM9, PRELID1, PRELID3A, PRELID3B, PREP, PREPL, PREX1, PRICKLE1, PRIM2, PRKAA1, PRKAA2, PRKAB1, PRKAB2, PRKACA, PRKACB, PRKAG2, PRKAR1A, PRKCD, PRKCE,
PRKCH, PRKCZ, PRKD3, PRKG1, PRKRIP1, PRLR, PRMT1, PRMT2, PRMT5, PRMT7, PRNP, PROSER1, PROSER3, PROX1, PRP4K, PRPF18, PRPF19, PRPF3, PRPF39, PRPS1, PRPSAP1, PRPSAP2, PRR15L, PRR5L, PRR7,
PRRC1, PRRG1, PRRG2, PRSS12, PRSS16, PRSS2, PRSS3, PRSS37, PRUNE1, PSCA, PSD3, PSG5, PSKH1, PSKH2, PSMA3, PSMA5, PSMA6, PSMB10, PSMB11, PSMB4, PSMB5, PSMB6, PSMB9, PSMC2, PSMC6,
PSMD1, PSMD11, PSMD12, PSMD2, PSMD3, PSMD8, PSME1, PSME2, PSME3IP1, PSMF1, PSMG4, PSORS1C1, PSTK, PTAFR, PTCH1, PTGER1, PTGES, PTGES3L, PTGR2, PTHLH, PTK2, PTK2B, PTMA, PTMS, PTPA,
PTPN12, PTPN13, PTPN14, PTPN2, PTPN22, PTPN4, PTPRA, PTPRF, PTPRH, PTPRK, PTPRM, PTPRR, PTRH2, PTRHD1, PTS, PUM2, PURB, PUS1, PUS10, PXMP2, PXN, PXYLP1, PYCR3, QPCT, QPCTL,
QTGAL, QTMAN, R3HCC1L, R3HDM1, RAB11B, RAB11FIP4, RAB11FIP5, RAB13, RAB29, RAB30, RAB31, RAB37, RAB39A, RAB3D, RAB3IP, RAB40B, RAB5IF, RAB6A, RABGAP1L, RABGGTB, RAC1, RACK1, RAD51, RAD51B, RAD52,
RAD54B, RAD9B, RADIL, RAET1E, RAET1L, RAG1, RAI14, RALB, RALBP1, RALGAPA1, RALGPS1, RAMP1, RANBP2, RANBP3, RANGRF, RAP1A, RAP1GAP, RAPGEF2, RAPGEF3, RAPGEF4, RAPGEF5, RARS1, RASA1, RASAL1, RASGEF1B,
RASGEF1C, RASGRF1, RASGRP3, RASSF4, RASSF6, RASSF8, RBBP6, RBBP8, RBBP8NL, RBCK1, RBFOX2, RBKS, RBL2, RBM15, RBM20, RBM22, RBM25, RBM27, RBM34, RBM39, RBM4, RBM43, RBM45, RBM47, RBM4B,
RBM5, RBM6, RBM7, RBMS1, RBMS3, RBMX, RBP7, RBPJ, RBSN, RC3H2, RCAN1, RCC1, RCC2, RCHY1, RCN1, RCOR1, RDH10, RDH12, RECK, RECQL4, REELD1, REG4, RELA, RELCH, RELN,
REN, REPIN1, REPS1, RERE, RESF1, RETSAT, REV1, REV3L, REXO2, REXO5, RFC1, RFC2, RFESD, RFTN2, RFWD3, RFX1, RFX2, RFX3, RFX4, RFX8, RGMA, RGMB, RGS10, RGS17, RGS20,
RGS4, RGS9BP, RHBDD2, RHCE, RHEB, RHEX, RHOA, RHOB, RHOBTB2, RHOBTB3, RHOC, RHOG, RHOH, RHOQ, RHOT2, RHOV, RHPN1, RHPN2, RIC1, RIC8B, RIDA, RIF1, RIMKLB, RIMS1, RIN1,
RIN2, RIN3, RIOX1, RIPK1, RIPK2, RIPK3, RMC1, RMDN1, RMDN2, RMI1, RMI2, RMND1, RMND5A, RNASE4, RNASE7, RNASEH1, RND1, RND3, RNF10, RNF111, RNF13, RNF135, RNF139, RNF141, RNF144B,
RNF145, RNF166, RNF167, RNF19A, RNF20, RNF212, RNF214, RNF217, RNF220, RNF31, RNF34, RNF39, RNF43, RNF5, RNF6, RNFT1, RNFT2, RNPEP, ROBO4, ROR1, RP1, RP9, RPA3, RPAIN, RPGR,
RPGRIP1, RPL22, RPL23A, RPL24, RPL27, RPL27A, RPL28, RPL30, RPL32, RPL35A, RPL38, RPL39L, RPL4, RPL5, RPL8, RPLP0, RPN2, RPP30, RPRD1B, RPRD2, RPS11, RPS15, RPS18, RPS19BP1, RPS24,
RPS27, RPS29, RPS6KA1, RPS6KA2, RPS6KA5, RPS6KA6, RPS6KB1, RPS6KB2, RPS8, RPUSD2, RPUSD3, RRAS2, RREB1, RRM1, RRP15, RRP9, RSAD1, RSAD2, RSBN1, RSF1, RSPH14, RSPH4A, RSRC2, RSRP1, RTL3,
RTN2, RTN4, RTN4IP1, RTP1, RTRAF, RUBCNL, RUFY3, RUNX1, RUVBL1, RWDD4, RXFP4, RXYLT1, RYR3, S100A1, S100A10, S100A11, S100A12, S100A13, S100A14, S100A16, S100A3, S100A4, S100A5, S100A8, S100A9,
S100P, S100PBP, S1PR3, SAA1, SAA2, SAA2-SAA4, SAA4, SAAL1, SACK1A, SACK1F, SACM1L, SAFB, SAFB2, SAMD11, SAMD12, SAMD4A, SAMD9, SAMD9L, SAMHD1, SAMSN1, SANBR, SAP18, SAP30BP, SAP30L, SATB1,
SAXO5, SBDS, SBF2, SBNO2, SBSN, SCAF11, SCAI, SCAMP4, SCAND1, SCAPER, SCARA5, SCARB1, SCEL, SCG5, SCGB1D2, SCGB2A1, SCGB2A2, SCHIP1, SCMH1, SCN4B, SCN5A, SCN8A, SCNN1A, SCNN1D, SCO1,
SCOC, SCP2, SCRIB, SDAD1, SDC2, SDCBP2, SDCCAG8, SDE2, SDHAF2, SDHC, SDHD, SDK2, SDR9C7, SDSL, SEC13, SEC14L1, SEC14L2, SEC16A, SEC22A, SEC22C, SEC23A, SEC23B, SEC24B, SEC31B, SEC61A1,
SEH1L, SEL1L2, SEL1L3, SELENBP1, SELENOI, SELENOM, SELENOO, SELENOP, SELENOT, SELENOW, SELL, SEMA3A, SEMA3B, SEMA3C, SEMA3D, SEMA4B, SEMA4C, SEMA5A, SEMA5B, SEMA6D, SEMG1, SEPHS1, SEPTIN11, SEPTIN7, SEPTIN8,
SEPTIN9, SERGEF, SERINC3, SERP1, SERPINB1, SERPINB2, SERPINB5, SERPINB7, SERPINB8, SERTAD2, SERTAD4, SESN1, SESN2, SET, SETD4, SETD5, SETD6, SETD7, SETDB1, SF3A3, SFN, SFRP4, SFT2D3, SFTA3, SFTPD,
SFXN3, SFXN5, SGCA, SGK3, SGO1, SGO2, SGPL1, SGPP1, SGTB, SH2D1B, SH2D2A, SH2D4A, SH2D6, SH3BGR, SH3BGRL3, SH3BP2, SH3BP4, SH3BP5, SH3D19, SH3KBP1, SH3RF1, SH3RF2, SH3TC2, SH3YL1, SHANK1,
SHANK2, SHARPIN, SHB, SHF, SHKBP1, SHOC1, SHROOM2, SHROOM3, SIAE, SIAH2, SIDT2, SIK2, SIK3, SIN3A, SIN3B, SIPA1L1, SIPA1L2, SIPA1L3, SIRPB2, SIRPG, SIRT1, SIRT2, SIX2, SIX3, SIX4,
SKAP1, SKI, SKIC2, SKP1, SLA, SLAIN2, SLAMF7, SLAMF9, SLC10A3, SLC11A2, SLC12A4, SLC12A6, SLC12A8, SLC13A3, SLC15A2, SLC15A4, SLC16A1, SLC16A14, SLC16A5, SLC17A8, SLC19A3, SLC1A4, SLC1A5, SLC20A2, SLC22A11,
SLC22A23, SLC22A4, SLC24A1, SLC24A4, SLC25A11, SLC25A16, SLC25A19, SLC25A23, SLC25A24, SLC25A25, SLC25A26, SLC25A28, SLC25A42, SLC25A44, SLC25A45, SLC25A51, SLC26A11, SLC26A2, SLC26A4, SLC26A7, SLC26A8, SLC27A4, SLC27A5, SLC28A1, SLC2A1,
SLC2A8, SLC30A10, SLC33A1, SLC35B1, SLC35D4, SLC35E4, SLC35F2, SLC35F3, SLC35F5, SLC35H1, SLC37A2, SLC37A3, SLC38A1, SLC38A11, SLC38A2, SLC38A4, SLC38A6, SLC38A7, SLC38A9, SLC39A1, SLC39A10, SLC39A11, SLC39A2, SLC39A3, SLC39A9,
SLC3A2, SLC41A1, SLC43A1, SLC44A1, SLC44A2, SLC44A4, SLC45A4, SLC46A3, SLC47A2, SLC49A3, SLC49A4, SLC4A4, SLC4A7, SLC4A8, SLC4A9, SLC50A1, SLC51B, SLC67A1, SLC6A11, SLC6A6, SLC6A9, SLC7A11, SLC7A13, SLC7A7, SLC7A8,
SLC8A2, SLC8A3, SLC9A1, SLC9A6, SLC9A8, SLC9B2, SLC9C2, SLCO1B7, SLCO2B1, SLF1, SLF2, SLFN12, SLFN5, SLMAP, SLX4IP, SMAD1, SMAD3, SMAD4, SMAD6, SMAD7, SMAGP, SMAP2, SMARCA2, SMARCAL1, SMARCB1,
SMARCD1, SMARCD2, SMC4, SMCO2, SMDT1, SMG6, SMG8, SMIM12, SMIM26, SMIM29, SMIM5, SMPD1, SMPDL3A, SMPDL3B, SMU1, SMURF2, SMYD3, SNAI1, SNAP23, SNAP47, SNAPC1, SND1, SNORC, SNRNP48, SNRPB,
SNRPC, SNRPD2, SNRPE, SNRPF, SNX10, SNX14, SNX15, SNX21, SNX27, SNX4, SNX5, SNX8, SNX9, SOCS2, SOCS5, SOD2, SORBS1, SORBS3, SORT1, SOS1, SOS2, SP1, SP100, SP110, SP140L,
SP2, SP3, SP4, SPAAR, SPAG1, SPAG17, SPAG5, SPAG7, SPAG9, SPAM1, SPATA12, SPATA13, SPATA20, SPATA7, SPATC1L, SPATS2, SPATS2L, SPC24, SPDEF, SPDL1, SPDYC, SPEF2, SPEG, SPEN, SPG11,
SPG7, SPINK13, SPINK5, SPINK6, SPINT2, SPIRE1, SPNS3, SPOCD1, SPOCK3, SPOP, SPP1, SPPL2B, SPPL3, SPRED1, SPRED2, SPRING, SPRR1B, SPRR2D, SPRR3, SPRY1, SPRY4, SPRYD3, SPTB, SPTBN1, SPTLC3,
SPTSSB, SPX, SQLE, SQOR, SRBD1, SRC, SRD5A3, SREBF2, SRF, SRGAP1, SRGAP3, SRGN, SRI, SRP19, SRP68, SRP72, SRPK1, SRPRB, SRPX2, SRRM1, SRSF11, SRSF5, SRSF7, SRSF9, SSBP1,
SSBP3, SSR1, SSR3, SSR4, SSTR5, SSUH2, ST3GAL1, ST3GAL2, ST3GAL4, ST3GAL5, ST3GAL6, ST6GAL1, ST6GALNAC5, ST7, ST7L, ST8SIA1, STAG1, STAG2, STAM, STAMBP, STAP2, STARD10, STARD13, STARD3NL, STARD7,
STAT1, STAT2, STAT4, STAU2, STC1, STC2, STIL, STIM1, STIP1, STK11, STK3, STK33, STK36, STK39, STK40, STMND1, STMP1, STOML2, STON2, STPG1, STRA6, STRC, STRIP1, STRN3, STRN4,
STUM, STX10, STX12, STX17, STX1A, STX3, STXBP1, STXBP4, STYK1, STYX, STYXL1, SUCLA2, SUCLG1, SUCO, SUDS3, SUFU, SUGT1, SULT1B1, SULT6B1, SUMF2, SUN1, SUN2, SUN3, SUOX, SUPT20H,
SUPT3H, SUPT5H, SUPV3L1, SUSD1, SUSD6, SUV39H1, SV2C, SVOPL, SWAP70, SWSAP1, SYBU, SYCE2, SYCP2L, SYNE1, SYNE2, SYNGAP1, SYNJ2, SYNPO, SYNPO2L, SYT1, SYT12, SYT17, SYT8, SYTL2, SYTL5,
SYVN1, SZRD1, TACC1, TACC2, TACC3, TACO1, TADA1, TAF12, TAF13, TAF5, TAF7, TAGLN2, TAMM41, TANC2, TANGO2, TANK, TAOK3, TAP1, TAPT1, TARBP1, TARS1, TARS2, TAS1R3, TASP1, TATDN1,
TATDN3, TBC1D1, TBC1D10A, TBC1D10B, TBC1D12, TBC1D19, TBC1D20, TBC1D22A, TBC1D23, TBC1D25, TBC1D31, TBC1D4, TBC1D5, TBC1D8, TBC1D9, TBCCD1, TBCD, TBCE, TBKBP1, TBL1X, TBL1XR1, TBR1, TBX15, TBX2, TBX3,
TCEA2, TCEAL8, TCEANC, TCERG1, TCF12, TCF3, TCF4, TCF7, TCF7L2, TCHHL1, TCIM, TCP1, TCP11, TCP11L2, TCTA, TCTN1, TCTN3, TDP1, TDRKH, TEAD1, TEAD4, TEC, TECPR2, TECR, TEDC1,
TEF, TEKT1, TEN1, TENM2, TENT4A, TEP1, TEPSIN, TESMIN, TET2, TEX12, TEX15, TFAP2A, TFDP2, TFDP3, TFE3, TFEC, TFF1, TFG, TFPI2, TFRC, TG, TGFB2, TGFB3, TGFBR1, TGFBR2,
TGIF1, TGM5, TGM7, THADA, THAP2, THAP9, THBS1, THBS4, THRAP3, THRB, THSD4, THSD7A, THSD7B, TIAM1, TIAM2, TIGD2, TIMM29, TIMM44, TIMM50, TIMP1, TINAG, TINF2, TIPARP, TIPIN, TJP3,
TK1, TK2, TKT, TLCD1, TLCD3B, TLCD5, TLDC2, TLE2, TLE3, TLK2, TLN2, TLR1, TLR3, TLR5, TLR6, TM2D2, TM2D3, TM4SF1, TM4SF19, TM7SF2, TM9SF4, TMBIM1, TMBIM6, TMC1, TMC4,
TMC5, TMC6, TMCC2, TMCC3, TMCO2, TMCO5A, TMCO6, TMED10, TMED3, TMED4, TMEFF2, TMEM100, TMEM105, TMEM106B, TMEM108, TMEM109, TMEM116, TMEM120B, TMEM123, TMEM125, TMEM126B, TMEM127, TMEM134, TMEM135, TMEM138,
TMEM141, TMEM143, TMEM144, TMEM14B, TMEM154, TMEM156, TMEM160, TMEM161A, TMEM161B, TMEM165, TMEM167A, TMEM169, TMEM170A, TMEM177, TMEM18, TMEM184A, TMEM205, TMEM207, TMEM218, TMEM223, TMEM231, TMEM232, TMEM234, TMEM238, TMEM242,
TMEM243, TMEM245, TMEM253, TMEM259, TMEM260, TMEM267, TMEM33, TMEM39B, TMEM40, TMEM41B, TMEM44, TMEM45A, TMEM52B, TMEM53, TMEM59, TMEM60, TMEM62, TMEM63A, TMEM63B, TMEM65, TMEM67, TMEM71, TMEM86A, TMEM87A, TMEM9,
TMEM94, TMEM95, TMIGD3, TMOD3, TMOD4, TMPRSS11E, TMPRSS11F, TMPRSS13, TMPRSS2, TMPRSS3, TMPRSS4, TMPRSS7, TMPRSS9, TMT1A, TMTC2, TMX1, TMX2, TMX3, TMX4, TNC, TNFAIP6, TNFRSF10A, TNFRSF10B, TNFRSF21, TNFSF13,
TNFSF18, TNFSF9, TNIK, TNIP1, TNIP2, TNIP3, TNK1, TNK2, TNNI3K, TNRC18, TNRC6B, TNRC6C, TNS3, TOB2, TOGARAM1, TOGARAM2, TOM1, TOM1L2, TOMM40L, TOMM70, TOP1MT, TOP2A, TOP2B, TOP6BL, TOPBP1,
TOR1AIP1, TOR3A, TP53, TP53BP1, TP53INP2, TP53RK, TPBG, TPCN1, TPD52, TPD52L1, TPD52L2, TPM3, TPP1, TPP2, TPRG1, TPRG1L, TPRKB, TRA2B, TRABD, TRABD2A, TRAC, TRAF2, TRAF3IP2, TRAF4, TRAF6,
TRAF7, TRAFD1, TRAJ1, TRAJ10, TRAJ2, TRAJ3, TRAJ31, TRAJ61, TRAJ7, TRAK1, TRANK1, TRAPPC11, TRAPPC14, TRAPPC2, TRAPPC2B, TRAPPC3, TRAPPC3L, TRAPPC4, TRAPPC6B, TRAPPC9, TRAV12-2, TRAV13-2, TRBJ2-1, TRBJ2-2, TRBV12-4,
TRBV13, TRBV14, TRBV19, TRBV30, TRDJ1, TREM1, TRGV11, TRIB1, TRIB2, TRIB3, TRIM2, TRIM22, TRIM27, TRIM28, TRIM29, TRIM3, TRIM31, TRIM32, TRIM34, TRIM37, TRIM40, TRIM44, TRIM45, TRIM5, TRIM56,
TRIM58, TRIM6, TRIM6-TRIM34, TRIM63, TRIM69, TRIM9, TRIO, TRIOBP, TRIP10, TRIP11, TRIP4, TRIT1, TRMO, TRMT44, TRMT61A, TRPC6, TRPM8, TRPS1, TRPV2, TRPV3, TSACC, TSC22D3, TSC22D4, TSEN2, TSEN54,
TSG101, TSGA10, TSHR, TSHZ1, TSLIG3C, TSPAN1, TSPAN10, TSPAN13, TSPAN15, TSPAN19, TSPAN31, TSPAN8, TSPYL4, TSR2, TSSC4, TTBK2, TTC19, TTC21B, TTC23, TTC39C, TTC6, TTC7A, TTC7B, TTF2, TTI2,
TTLL1, TTLL3, TTLL4, TTLL5, TTLL7, TTN, TTYH2, TUBA4A, TUBAL3, TUBB2A, TUBB4B, TUBD1, TUBE1, TULP4, TUT1, TWF2, TWSG1, TXK, TXLNB, TXNDC11, TXNDC15, TXNDC16, TXNDC8, TXNDC9, TXNIP,
TXNL4B, TXNRD2, TYRP1, TYSND1, TYW1, TYW1B, UACA, UAP1, UBA1, UBA52, UBAC2, UBALD2, UBAP1, UBASH3B, UBB, UBE2C, UBE2D2, UBE2E1, UBE2E3, UBE2F, UBE2F-SCLY, UBE2G1, UBE2J1, UBE2Q1, UBE2V1,
UBE3A, UBE3C, UBE4B, UBFD1, UBN1, UBN2, UBP1, UBR4, UBR7, UBTF, UBXN11, UBXN4, UCHL3, UCK2, UFC1, UGCG, UGGT1, UGP2, UGT1A6, UGT2A3, UGT2B15, UGT2B4, UGT2B7, UIMC1, ULBP1,
ULBP2, ULK3, UMAD1, UMODL1, UNC13B, UNC50, UPF1, UPK1B, UPP1, UQCRB, URGCP, URGCP-MRPS24, USF1, USF3, USO1, USP1, USP10, USP15, USP20, USP24, USP25, USP3, USP32, USP33, USP34,
USP39, USP40, USP43, USP47, USP48, USP5, USP54, USP7, USPL1, UTP14A, UTP3, UTP4, UTRN, UVRAG, VAC14, VAMP1, VAMP2, VAMP7, VANGL1, VAPA, VARS1, VAV1, VAV3, VBP1, VCAN,
VCF1, VCPIP1, VDAC3, VEGFD, VEPH1, VEZF1, VGLL4, VILL, VIM, VIPR1, VKORC1L1, VMA22, VMAC, VMO1, VMP1, VNN3P, VOPP1, VPS11, VPS13D, VPS18, VPS26A, VPS26C, VPS29, VPS33A, VPS35,
VPS35L, VPS39, VPS41, VPS4A, VPS51, VPS52, VPS53, VPS54, VPS8, VPS9D1, VRK3, VRTN, VSIR, VSTM2L, VSTM5, VTCN1, VTI1A, VWA2, VWA3A, VWA5B1, VWA7, VWA8, VXN, WARS2, WASHC5,
WBP1, WBP11, WDFY1, WDPCP, WDR1, WDR25, WDR26, WDR3, WDR36, WDR43, WDR47, WDR54, WDR55, WDR59, WDR62, WDR64, WDR7, WDR70, WDR73, WDR74, WDR77, WDR81, WDR82, WDR89, WEE1,
WFDC10A, WFS1, WHAMM, WNK4, WNT10A, WNT5A, WRAP53, WRNIP1, WSB2, WWC1, WWOX, WWTR1, XAB2, XAGE5, XDH, XIAP, XKR8, XKR9, XKRX, XPNPEP1, XPNPEP2, XPO5, XPO6, XPOT, XRCC2,
XRCC3, XRCC4, XRRA1, XXYLT1, YAE1, YAF2, YAP1, YARS1, YBX1, YBX3, YDJC, YES1, YIF1A, YIPF1, YIPF2, YIPF5, YJU2, YJU2B, YLPM1, YPEL2, YPEL5, YTHDC1, YTHDC2, YWHAZ, ZBED3,
ZBED6, ZBED8L, ZBP1, ZBTB10, ZBTB11, ZBTB12, ZBTB17, ZBTB18, ZBTB20, ZBTB21, ZBTB25, ZBTB35, ZBTB38, ZBTB7A, ZBTB7B, ZBTB8A, ZC3H11A, ZC3H11D, ZC3H6, ZC3H7B, ZC3H8, ZCCHC2, ZCCHC24, ZCCHC4, ZCCHC7,
ZCCHC8, ZDHHC1, ZDHHC12, ZDHHC13, ZDHHC16, ZDHHC18, ZDHHC23, ZDHHC24, ZDHHC3, ZDHHC7, ZDHHC9, ZEB2, ZFAND1, ZFAND2B, ZFAT, ZFHX4, ZFP36L1, ZFP41, ZFP57, ZFYVE19, ZFYVE21, ZFYVE26, ZG16, ZG16B, ZHX1,
ZHX1-C8orf76, ZKSCAN1, ZMIZ1, ZMIZ2, ZMPSTE24, ZMYM2, ZMYND10, ZMYND11, ZMYND8, ZNF101, ZNF106, ZNF107, ZNF117, ZNF136, ZNF138, ZNF141, ZNF165, ZNF17, ZNF174, ZNF19, ZNF195, ZNF20, ZNF211, ZNF212, ZNF217,
ZNF248, ZNF25, ZNF250, ZNF251, ZNF254, ZNF263, ZNF274, ZNF275, ZNF276, ZNF281, ZNF284, ZNF286A, ZNF30, ZNF318, ZNF321P, ZNF324B, ZNF326, ZNF329, ZNF331, ZNF337, ZNF365, ZNF385B, ZNF391, ZNF395, ZNF410,
ZNF429, ZNF430, ZNF431, ZNF432, ZNF433, ZNF438, ZNF44, ZNF440, ZNF441, ZNF442, ZNF443, ZNF444, ZNF446, ZNF460, ZNF484, ZNF490, ZNF491, ZNF492, ZNF503, ZNF510, ZNF513, ZNF519, ZNF521, ZNF526, ZNF552,
ZNF555, ZNF563, ZNF564, ZNF575, ZNF584, ZNF587B, ZNF600, ZNF608, ZNF609, ZNF611, ZNF616, ZNF619, ZNF622, ZNF624, ZNF625, ZNF625-ZNF20, ZNF627, ZNF630, ZNF638, ZNF639, ZNF654, ZNF664, ZNF669, ZNF670, ZNF670-ZNF695,
ZNF678, ZNF680, ZNF681, ZNF682, ZNF687, ZNF691, ZNF695, ZNF697, ZNF700, ZNF703, ZNF704, ZNF705A, ZNF706, ZNF708, ZNF709, ZNF718, ZNF721, ZNF724, ZNF726, ZNF736, ZNF747, ZNF763, ZNF765, ZNF774, ZNF776,
ZNF784, ZNF791, ZNF799, ZNF816, ZNF823, ZNF83, ZNF837, ZNF844, ZNF85, ZNF875, ZNF878, ZNF888, ZNF91, ZNF92, ZNHIT2, ZRANB3, ZSCAN23, ZSCAN25, ZSCAN31, ZSCAN32, ZSCAN9, ZSWIM1, ZSWIM3, ZSWIM4, ZSWIM5,
ZSWIM8, ZW10, ZXDA, ZXDB, ZYG11B, ZZEF1
